Protein kinase C alpha (PRKCA)
Therapeutic Target Database, successful target

Gene: PRKCA
Synonyms: Protein kinase C alpha type; PRKACA; PKCalpha; PKCA; PKC-alpha; PKC-A
Class: Kinase
EC number: EC 2.7.11.13
Function: Involved in cell proliferation and cell growth arrest by positive and negative regulation of the cell cycle. Can promote cell growth by phosphorylating and activating RAF1, which mediates the activation of the MAPK/ERK signaling cascade, and/or by up-regulating CDKN1A, which facilitates active cyclin-dependent kinase (CDK) complex formation in glioma cells. In intestinal cells stimulated by the phorbol ester PMA, can trigger a cell cycle arrest program which is associated with the accumulation of the hyper-phosphorylated growth-suppressive form of RB1 and induction of the CDK inhibitors CDKN1A and CDKN1B. Exhibits anti-apoptotic function in glioma cells and protects them from apoptosis by suppressing the p53/TP53-mediated activation of IGFBP3, and in leukemia cells mediates anti-apoptotic action by phosphorylating BCL2. During macrophage differentiation induced by macrophage colony-stimulating factor (CSF1), is translocated to the nucleus and is associated with macrophage development. After wounding, translocates from focal contacts to lamellipodia and participates in the modulation of desmosomal adhesion. Plays a role in cell motility by phosphorylating CSPG4, which induces association of CSPG4 with extensive lamellipodia at the cell periphery and polarization of the cell accompanied by increases in cell motility. During chemokine-induced CD4(+) T cell migration, phosphorylates CDC42-guanine exchange factor DOCK8 resulting in its dissociation from LRCH1 and the activation of GTPase CDC42. Is highly expressed in a number of cancer cells where it can act as a tumor promoter and is implicated in malignant phenotypes of several tumors such as gliomas and breast cancers. Negatively regulates myocardial contractility and positively regulates angiogenesis, platelet aggregation and thrombus formation in arteries. Mediates hypertrophic growth of neonatal cardiomyocytes, in part through a MAPK1/3 (ERK1/2)-dependent signaling pathway, and upon PMA treatment, is required to induce cardiomyocyte hypertrophy up to heart failure and death, by increasing protein synthesis, protein-DNA ratio and cell surface area. Regulates cardiomyocyte function by phosphorylating cardiac troponin T (TNNT2/CTNT), which induces significant reduction in actomyosin ATPase activity, myofilament calcium sensitivity and myocardial contractility. In angiogenesis, is required for full endothelial cell migration, adhesion to vitronectin (VTN), and vascular endothelial growth factor A (VEGFA)-dependent regulation of kinase activation and vascular tube formation. Involved in the stabilization of VEGFA mRNA at post-transcriptional level and mediates VEGFA-induced cell proliferation. In the regulation of calcium-induced platelet aggregation, mediates signals from the CD36/GP4 receptor for granule release, and activates the integrin heterodimer ITGA2B-ITGB3 through the RAP1GAP pathway for adhesion. During response to lipopolysaccharides (LPS), may regulate selective LPS-induced macrophage functions involved in host defense and inflammation. But in some inflammatory responses, may negatively regulate NF-kappa-B-induced genes, through IL1A-dependent induction of NF-kappa-B inhibitor alpha (NFKBIA/IKBA). Upon stimulation with 12-O-tetradecanoylphorbol-13-acetate (TPA), phosphorylates EIF4G1, which modulates EIF4G1 binding to MKNK1 and may be involved in the regulation of EIF4E phosphorylation. Phosphorylates KIT, leading to inhibition of KIT activity. Phosphorylates ATF2 which promotes cooperation between ATF2 and JUN, activating transcription. Calcium-activated, phospholipid- and diacylglycerol (DAG)-dependent serine/threonine-protein kinase that is involved in positive and negative regulation of cell proliferation, apoptosis, differentiation, migration and adhesion, tumorigenesis, cardiac hypertrophy, angiogenesis, platelet function and inflammation, by directly phosphorylating targets such as RAF1, BCL2, CSPG4, TNNT2/CTNT, or activating signaling cascade involving MAPK1/3 (ERK1/2) and RAP1GAP.

Drugs by highest clinical status
Approved: Sodium phenylbutyrate (modulator)
Phase 2: Sotrastaurin acetate (inhibitor)
Patented: PMID28460551-Compound-3 (inhibitor)
Discontinued in Phase 2: ISIS 3521 (modulator)
Terminated: Acteoside (inhibitor); LY-317644 (inhibitor); RO-320432 (inhibitor); BALANOL (inhibitor)
Investigative: 1,2-dioctanoyl-sn-glycerol (inhibitor); LEUCOSCEPTOSIDE A (inhibitor); Plantainoside D (inhibitor); CALCEOLARIOSIDE A (inhibitor); FORSYTHIASIDE (inhibitor); CALCEOLARIOSIDE B (inhibitor); Diheptan-3-yl 5-(hydroxymethyl)isophthalate (inhibitor); TANNIN (inhibitor); Dihexan-3-yl 5-(hydroxymethyl)isophthalate (inhibitor); PUNICAFOLIN (inhibitor); 3-(1H-Indol-3-yl)-4-phenylamino-pyrrole-2,5-dione (inhibitor); 4-cyclopentyliden(4-hydroxyphenyl)methylphenol (inhibitor); (-)-Cercosporamide (inhibitor); Go 6983 (inhibitor); [2,2':5',2'']Terthiophen-4-yl-methanol (inhibitor); 4-[1-(4-hydroxyphenyl)-3-methyl-1-butenyl]phenol (inhibitor); 2-(4-Hydroxy-phenyl)-3,3-diphenyl-acrylonitrile (inhibitor); [2,2':5',2'']Terthiophene-4,5''-dicarbaldehyde (inhibitor); Ro-32-0557 (inhibitor); 3-(4-Hydroxy-phenyl)-2,3-diphenyl-acrylonitrile (inhibitor); 3,3-Bis-(4-methoxy-phenyl)-2-phenyl-acrylonitrile (inhibitor); [2,2':5',2'']Terthiophene-4-carbaldehyde (inhibitor); 4-cycloheptyliden(4-hydroxyphenyl)methylphenol (inhibitor); 2,3,3-Triphenyl-acrylonitrile (inhibitor); 3,3-Bis-(4-hydroxy-phenyl)-2-phenyl-acrylonitrile (inhibitor); 4-cyclohexyliden(4-hydroxyphenyl)methylphenol (inhibitor); PROSTRATIN (inhibitor); KT-5720 (inhibitor); LY-326449 (inhibitor); STAUROSPORINONE (inhibitor); 3-(indole-3-yl)-4-phenyl-1H-pyrrole-2,5-dione (inhibitor); Ro31-8220 (inhibitor); KN-62 (inhibitor); 3,4-di-(4-methoxyphenyl)-1H-pyrrole-2,5-dione (inhibitor); 3,4-diphenyl-1H-pyrrole-2,5-dione (inhibitor); 3-(4-methoxyphenyl)-4-phenyl-1H-pyrrole-2,5-dione (inhibitor); CI-1040 (inhibitor); 4,5,6,7-tetrabromo-1H-benzo[d][1,2,3]triazole (inhibitor); RO-316233 (inhibitor)
